# mesodermal cell migration (GO:0008078)

Organism: Caenorhabditis elegans
Source: WormEnrichr library GO Biological Process GeneRIF Predicted zscore
Set type: genes predicted for the term from their co-expression with genes already linked to it

Genes (200):
afd-1, ags-3, ain-1, apb-1, apl-1, aqp-2, arf-1, arrd-25, arx-6, asd-2, atf-2, atf-6, B0286.1, B0353.1, bath-38, bath-9, bed-2, C02B10.3, C05A9.2, C05D9.7, C05E11.3, C16B8.4, C16H3.3, C17H11.6, C33D9.6,
C40A11.3, casc-3, cec-1, ced-11, ceh-16, ceh-20, ceh-34, ceh-48, ceh-6, cey-1, cfz-2, cki-1, clc-7, col-121, cpg-24, cst-1, cutl-16, cutl-28, cwn-2, daf-19, dct-1, ddr-2, dhcr-7, dlg-1, dpy-17,
dpy-27, dsh-1, dyf-7, EEED8.15, EEED8.2, efn-2, egl-30, elt-3, elt-6, epc-1, epn-1, ergi-3, eva-1, exc-4, exc-9, eya-1, F09C8.2, F11D5.1, F13C5.2, F14B4.1, F20C5.6, F33E2.5, F33G12.6, F35D2.3, F38B6.6,
F43G6.4, F47G4.4, F52G3.1, F53B3.5, F57A8.1, F57G12.1, F58H1.5, F59C12.3, faxc-1, fbxc-51, fkb-7, flcn-1, ftt-2, gldi-4, goa-1, grdn-1, ham-2, hbl-1, his-71, hlb-1, hmg-1.1, hmg-11, hpk-1, ifa-3, ife-4,
iff-2, igcm-3, ina-1, irx-1, jmjd-3.1, K04B12.2, K09F5.6, kal-1, ldb-1, let-19, let-60, lgl-1, lin-33, lin-39, lrch-1, M01B2.10, M03D4.4, magu-2, marc-4, mec-8, mig-10, mig-13, mig-15, mig-2, miz-1,
mps-2, nab-1, ncam-1, ncx-3, nhr-25, nlr-1, nra-3, nsy-4, pab-2, pat-9, pha-4, plr-1, pmk-3, pptr-1, pqn-53, prkl-1, pros-1, pxd-1, R02D5.1, R03H10.2, R148.5, rabr-1, sax-3, sdn-1, selt-1.1,
set-19, skr-19, skr-21, somi-1, sox-2, spc-1, sto-1, sucl-1, sup-12, sup-37, syd-2, syd-9, syg-2, sym-2, T02E9.5, T09B4.5, T19C3.4, T24B8.3, T28B8.1, T28F4.1, tag-196, tbx-2, tlp-1, toca-1, tsp-17,
tsp-9, ttbk-7, ttyh-1, unc-112, unc-115, unc-120, unc-130, unc-5, unc-6, unc-62, unc-97, vab-23, vab-3, W03G11.4, W04A8.4, W06H8.6, wrk-1, Y119C1B.10, Y43F8C.7, Y50E8A.5, Y67D8C.9, Y71A12B.18, zig-10, ZK287.1, ZK484.3
